Organism: Mus musculus
Source: miEAA, NPInter mature

microRNAs (1):
- mmu-miR-702-3p

microRNA set: Adamts15
